# perchlorate

Organism: Homo sapiens
Source: Harmonizome dataset CTD Gene-Chemical Interactions
Set type: chemical
Association: gene-chemical associations by manual literature curation
Measurement: association by literature curation

A monovalent inorganic anion obtained by deprotonation of perchloric acid. (Chemical Entities of Biological Interest Ontology, CHEBI_49706)

Genes (9):
- CA1 (carbonic anhydrase 1)
- CA2 (carbonic anhydrase 2)
- CA5A (carbonic anhydrase 5A)
- CA9 (carbonic anhydrase 9)
- CASP3 (caspase 3)
- PAPSS1 (3'-phosphoadenosine 5'-phosphosulfate synthase 1)
- SLC5A5 (solute carrier family 5 member 5)
- TG (thyroglobulin)
- TSHB (thyroid stimulating hormone subunit beta)

Link: http://ctdbase.org/detail.go?type=chem&acc=C494474
